GO0045749 negative regulation of s phase of mitotic cell cycle
Mus musculus, miEAA, miRWalk GO mature

microRNAs (2):
- mmu-miR-15a-5p
- mmu-miR-9-5p
